# cadherin binding

Organism: Xenopus laevis
Source: Gene Ontology annotations
Aspect: molecular function
Evidence codes: IDA direct assay; IEA electronic annotation; IMP mutant phenotype

Binding to cadherin, a type I membrane protein involved in cell adhesion.

Genes annotated directly (2):
- adam13.L (ADAM metallopeptidase domain 13 L homeolog): enables, IMP PMID:18946084
- ctnnb1.S (catenin beta 1 S homeolog): enables, IDA PMID:10330403; IEA

Genes annotated directly: enables, IEA (8):
- ctnna2.L (catenin alpha 2 L homeolog)
- jup.L (junction plakoglobin L homeolog)
- ctnna2.S (catenin alpha 2 S homeolog)
- ctnna1.S (catenin alpha 1 S homeolog)
- ctnna1.L (catenin alpha 1 L homeolog)
- jup.S (junction plakoglobin S homeolog)
- ctnnal1.S (catenin alpha-like 1 S homeolog)
- ctnnb1.L (catenin beta 1 L homeolog)

Identifier: GO:0045296
Parent terms: is a cell adhesion molecule binding
